ZFP69 (ZFP69 zinc finger protein)
Homo sapiens, ChEA3 tissue library, circulatory

Content: genes co-expressed with the factor in samples of this tissue

Co-expressed genes (300):
RTN4IP1, ZNF695, GNL2, APTX, COQ3, AADAT, VBP1, RGS20, SLC25A14, ZNF410, NUP37, GCSHP5, CHCHD3, SSC4D, TBCE, ORC5, RFC4, ZFP69B, SLC25A17, FUNDC1, WDR53, UBE2T, MNS1, ACTL6A, RAE1,
DCAF13, SENP3-EIF4A1, CENPS-CORT, NAE1, TSFM, ACTRT3, MRPS9, MRM2, RP11-62J1.3, PRPF4, MTFR2, DSN1, ORC3, NUP107, NUP35, CENPS, FASTKD5, BORA, LAS1L, AAGAB, CDK5RAP1, EIF3M, RP11-673C5.1, POLE2, HMGN4,
MRTO4, HNRNPA1P33, FAM86JP, APOBEC3B, PRIMPOL, OGFOD1, EEF2KMT, TASP1, KANSL2, LDHB, ACAT2, NCAPH, C6orf52, PMS2P4, SLC22A16, RPL12P14, MRPL39, GS1-124K5.12, EBNA1BP2, FASTKD3, CSTF2, CCT2, ZNF684, HROB, BEX5,
CEP15, POC5, CCT5, METTL1, MCRS1, PSMD14, PIGU, DCPS, EIF2B3, NSUN5, COPS3, CCNB1, CCDC138, GPHRB, CDADC1, KARS1, TSR1, UMPS, EXOSC10, RIBC2, TARS1, DBIL5P, HAUS7, EIF3I, TAF1A,
PCMT1, CDC45, RP11-108M9.5, ENO1, GDAP1, RAD54B, DDX19B, ASAH2, MLH1, METTL17, RARS1, GINS2, POLR1E, POLR3F, RABEPK, EXOSC5, DUX4L37, LTV1, RFC2, TIMM8A, ZNF45, TUBA1C, DRC4, NME1, TPI1P2,
RAB41, THOC5, PMS2P7, DUS2, RFC5, SUCLG1, RPP40, AL022067.1, PIGC, FBXO4, HAT1, HDAC8, MRPS35, CTNNBL1, AIFM1, STMN1P1, GNL3, UTP14A, HYLS1, PRH1-PRR4, SYCP2L, TXNDC9, GGCT, KIF18A, PRIM1,
ERICH6, AK2, BIRC5, TSR2, RBFA, ERAL1, CENPH, MTIF2, ZNF816-ZNF321P, MRPL3, TMX2, TUBA1B, MRPS15, MT2A, CENPM, EIF2S1, RP11-201K10.3, DNAJC9, RMDN2, ERMARD, PLP2, NUP93, TPI1, BTF3L4P2, SRBD1,
HARS1, NELFCD, ZNF547, RPL26L1, CENPW, IFT52, PEMT, CDCA5, NOP56, SNRPCP3, GSS, DUSP12, RP13-228J13.5, PRDX1, RARS2, DRC5, MT1E, PSMC4, NOP2, HMBS, PTTG1, CDCA8, RP11-23J9.7, POLR2C, SLC66A1LP,
RUVBL2, PRMT5, RBBP8, TSPAN1, MAPRE1, AURKB, BRIX1, CAP1, TATDN1, UBE2C, RNGTT, NIF3L1, CSE1L, NME2, DKC1, THAP9, RPA2, ANKRD13C-DT, PPIH, ZW10, PARK7, AAR2, ABCF2, GRIN3A, RPS20P35,
VDAC3, TMEM267, ZNF214, RTCB, MELK, RRP36, CDKN3, PA2G4, STK32C, DAP3, SARS1, ENTR1, PCNA, TRMT6, RP11-637O19.3, LIN9, ZHX1-C8orf76, WDR4, HSD17B10, ERCC3, CTSV, MRPL2, OSCP1, RP11-366M4.11, CCNB2,
RACGAP1, SF3A3, CDCA7, KIF2C, RAN, CCNYL2, CCDC34, MKS1, INTS13, CLDN22, AC010547.9, UBE2FP1, NECTIN4, NARS1, FEN1, ARMC2, FASTKD4, WDHD1, LIPT1, OSGEPL1, NOP16, ACTG1P20, SAXO2, M6PR, CLIC1,
KIAA0319, CPSF3, CCNE1, YARS1, TIMM17B, AC064850.4, SLC6A2, NUDT1, UCN2, C9orf40, ACAA2, RNF14, KIF23, ORC1, PAM16, PPME1, AKAP17BP, CIAPIN1, CDK5RAP2, POLR1B, CEP85, DEPDC1B, CHAF1B, EEF1E1P1, ZFP1
